Relations of Homo sapiens PLA2G12B in curated interaction databases, through Pathway Commons

PLA2G12B interacts with ADAMTS1 (BioGRID) [PMID 26186194]; CCPG1 (IntAct/BioGRID) [PMID 26186194, 28514442]; GLG1 (BioGRID) [PMID 26186194]; HNF4A (BIND) [PMID 14988562]; NOMO1 (BioGRID) [PMID 33961781].